Relations of Homo sapiens ENOPH1 in curated interaction databases, through Pathway Commons

ENOPH1 interacts with ACTA2 (BioGRID) [PMID 33961781]; BAG3 (IntAct/BioGRID) [PMID 26496610]; BAG6 (IntAct/BioGRID) [PMID 26496610]; CARD9 (IntAct/BioGRID) [PMID 28514442, 33961781]; CBS (BioGRID) [PMID 26344197]; E2F1 (BIND) [PMID 12808131]; ERBB3 (IntAct/BioGRID) [PMID 31980649]; HSPA8 (BioGRID) [PMID 32687490]; IMPDH2 (BioGRID) [PMID 26344197]; KATNA1 (IntAct/BioGRID) [PMID 26496610]; MANF (BioGRID) [PMID 26344197]; MAX (BIND) [PMID 12808131]; MCFD2 (BioGRID) [PMID 26344197]; MORF4L1 (BioGRID) [PMID 35831314]; MOV10 (BioGRID) [PMID 22658674]; MYC (BIND) [PMID 12808131]; MYO19 (IntAct/BioGRID) [PMID 26496610]; PDE12 (BioGRID) [PMID 35831314]; PGM3 (BioGRID) [PMID 26344197]; PRDX6 (BioGRID) [PMID 26344197]; PUDP (BioGRID) [PMID 26344197]; PUS7 (BioGRID) [PMID 26344197]; RAB10 (IntAct/BioGRID) [PMID 21900206]; RIGI (BioGRID) [PMID 32513696]; RNF41 (IntAct/BioGRID) [PMID 27803151, 28514442, 29560723, 32296183, 33961781].
ENOPH1 interacts with RPS27 (IntAct/BioGRID/HPRD) [PMID 16169070, 21900206]; SARNP (BioGRID) [PMID 35831314]; SMS (BioGRID) [PMID 26344197]; SNX2 (BioGRID) [PMID 26344197]; TAF1 (BIND) [PMID 12808131]; TGM2 (IntAct/BioGRID) [PMID 26496610]; THEM4 (IntAct/BioGRID) [PMID 28514442, 33961781]; TMEM132A (IntAct/BioGRID) [PMID 26496610]; TMEM63B (IntAct/BioGRID) [PMID 26496610]; TOR2A (BioGRID) [PMID 33961781]; TRIM67 (BioGRID) [PMID 36215168]; TSC22D2 (BioGRID) [PMID 27337956]; UBA6 (BioGRID) [PMID 26344197]; VPS52 (IntAct/BioGRID) [PMID 28514442, 33961781]; ZNF280A (IntAct/BioGRID) [PMID 32296183]; ZRANB1 (BioGRID) [PMID 35944360].